# lithium ion binding

Organism: Escherichia coli K-12
Source: Gene Ontology annotations
Aspect: molecular function
Evidence codes: IDA direct assay

Binding to a lithium ion (Li+).

Genes annotated directly (1):
- suhB (Nus factor SuhB): enables, IDA PMID:10747806

Identifier: GO:0031403
Synonyms: Li+ ion binding
Parent terms: is a alkali metal ion binding
